Organism: Gallus gallus
Source: Gene Ontology annotations
Aspect: biological process
Evidence codes: IMP mutant phenotype

Genes annotated directly (3):
- CDH2 (cadherin 2): involved in, IMP (occurs in neural tube; occurs in migratory neural crest cell) PMID:9655818
- CDH7 (cadherin 7): involved in, IMP (occurs in neural tube; occurs in migratory neural crest cell) PMID:9655818
- SOX9 (SRY-box 9): involved in, IMP PMID:23382206

GO term: neural crest cell delamination
The negative regulation of cell adhesion process in which a neural crest cell physically separates from the rest of the neural tube.
Identifier: GO:0036032
Synonyms: neural crest cell emigration; neural crest cell individualization
Parent terms: is a delamination
